GO0018027 peptidyl lysine dimethylation
Mus musculus, miEAA, miRWalk GO mature

microRNAs (7):
mmu-miR-136-5p, mmu-miR-149-5p, mmu-miR-24-3p, mmu-miR-301b-3p, mmu-miR-34b-5p, mmu-miR-541-5p, mmu-miR-7b-5p
